GO term: regulation of glycoprotein biosynthetic process
Species: Rattus norvegicus
Database: Gene Ontology annotations
Description: Any process that modulates the rate, frequency, or extent of the chemical reactions and pathways resulting in the formation of a glycoprotein, a protein that contains covalently bound glycose (i.e. monosaccharide) residues; the glycose occurs most commonly as oligosaccharide or fairly small polysaccharide but occasionally as monosaccharide.
Identifier: GO:0010559
Parent terms: is a regulation of macromolecule biosynthetic process; is a regulation of glycoprotein metabolic process
Regulates: regulates glycoprotein biosynthetic process
Child terms with annotated genes: positive regulation of glycoprotein biosynthetic process (19); negative regulation of glycoprotein biosynthetic process (25); regulation of amyloid precursor protein biosynthetic process (26); regulation of protein O-linked glycosylation (4)
Aspect: biological process
Evidence codes: IBA biological aspect of ancestor; IEA electronic annotation; ISO sequence orthology; ISS sequence or structural similarity

Genes annotated directly (4):
- Bcl2 (BCL2, apoptosis regulator): acts upstream of or within, ISO
- Gata1 (GATA binding protein 1): involved in, IEA; ISO
- Acer2 (alkaline ceramidase 2): involved in, ISO
- Ccdc134 (coiled-coil domain containing 134): involved in, ISS; IBA; IEA; ISO

Further genes annotated to more specific terms (47):
- Aatf (apoptosis antagonizing transcription factor)
- Abca2 (ATP binding cassette subfamily A member 2)
- Abca7 (ATP binding cassette subfamily A member 7)
- Acot8 (acyl-CoA thioesterase 8)
- Adam10 (ADAM metallopeptidase domain 10)
- Ago2 (argonaute RISC catalytic component 2)
- Bace2 (beta-secretase 2)
- Ccl19 (C-C motif chemokine ligand 19)
- Ccl21 (C-C motif chemokine ligand 21)
- Chp1 (calcineurin-like EF-hand protein 1)
- Ctnnb1 (catenin beta 1)
- Ep300 (EP300 lysine acetyltransferase)
- Gdpd5 (glycerophosphodiester phosphodiesterase domain containing 5)
- Hbegf (heparin-binding EGF-like growth factor)
- Igf1 (insulin-like growth factor 1)
- Il33 (interleukin 33)
- Insr (insulin receptor)
- Itm2b (integral membrane protein 2B)
- Itm2c (integral membrane protein 2C)
- Jak3 (Janus kinase 3)
- Mesd (mesoderm development LRP chaperone)
- Mest (mesoderm specific transcript)
- Mgat4d (MGAT4 family, member D)
- Mir101a (microRNA 101a)
- Mir106a (microRNA 106a)
- Mir144 (microRNA 144)
- Mir153 (microRNA 153)
- Mir17 (microRNA 17)
- Mir20a (microRNA 20a)
- Mir298 (microRNA 298)
- Mir31 (microRNA 31)
- Mir323 (microRNA 323)
- Mir455 (microRNA 455)
- Mustn1 (musculoskeletal, embryonic nuclear protein 1)
- Ncstn (nicastrin)
- Necab1 (N-terminal EF-hand calcium binding protein 1)
- Necab2 (N-terminal EF-hand calcium binding protein 2)
- Necab3 (N-terminal EF-hand calcium binding protein 3)
- Pawr (pro-apoptotic WT1 regulator)
- Plcb1 (phospholipase C beta 1)
- Pxylp1 (2-phosphoxylose phosphatase 1)
- Ramp1 (receptor activity modifying protein 1)
- Reck (reversion-inducing-cysteine-rich protein with kazal motifs)
- Slc2a10 (solute carrier family 2 member 10)
- Soat1 (sterol O-acyltransferase 1)
- Tcf7l2 (transcription factor 7 like 2)
- Tm9sf2 (transmembrane 9 superfamily member 2)
